# FOXP3

Organism: Homo sapiens
Source: Harmonizome dataset Pathway Commons Protein-Protein Interactions
Set type: interacting protein
Association: protein-protein associations from low-throughput or high-throughput protein-protein interaction data
Measurement: association by data aggregation

forkhead box P3. The protein encoded by this gene is a member of the forkhead/winged-helix family of transcriptional regulators. Defects in this gene are the cause of immunodeficiency polyendocrinopathy, enteropathy, X-linked syndrome (IPEX), also known as X-linked autoimmunity-immunodeficiency syndrome. Alternatively spliced transcript variants encoding different isoforms have been identified. [provided by RefSeq, Jul 2008] (NCBI Entrez Gene Database, 50943)

Genes (22):
- GATA3 (GATA binding protein 3)
- H1-5 (H1.5 linker histone, cluster member)
- HDAC1 (histone deacetylase 1)
- HDAC2 (histone deacetylase 2)
- HDAC4 (histone deacetylase 4)
- HDAC7 (histone deacetylase 7)
- HDAC9 (histone deacetylase 9)
- HSPA1B (heat shock protein family A (Hsp70) member 1B)
- IKZF3 (IKAROS family zinc finger 3)
- IKZF4 (IKAROS family zinc finger 4)
- KAT5 (lysine acetyltransferase 5)
- KAT8 (lysine acetyltransferase 8)
- LCK (LCK proto-oncogene, Src family tyrosine kinase)
- NFAT5 (nuclear factor of activated T cells 5)
- NFATC1 (nuclear factor of activated T cells 1)
- NFATC2 (nuclear factor of activated T cells 2)
- REL (REL proto-oncogene, NF-kB subunit)
- RELA (RELA proto-oncogene, NF-kB subunit)
- RORC (RAR related orphan receptor C)
- RUNX1 (RUNX family transcription factor 1)
- STUB1 (STIP1 homology and U-box containing protein 1)
- UBC (ubiquitin C)

Link: http://www.ncbi.nlm.nih.gov/gene/50943
